GO term: transport vesicle membrane
Species: Rattus norvegicus
Database: Gene Ontology annotations
Description: The lipid bilayer surrounding a transport vesicle.
Identifier: GO:0030658
Synonyms: constitutive secretory pathway transport vesicle membrane
Parent terms: is a cytoplasmic vesicle membrane; is a bounding membrane of organelle; part of transport vesicle
Child terms with annotated genes: ER to Golgi transport vesicle membrane (30); trans-Golgi network transport vesicle membrane (20); cytoplasmic side of transport vesicle membrane (1); exocytic vesicle membrane (189)
Aspect: cellular component
Evidence codes: IEA electronic annotation; ISO sequence orthology; TAS traceable author statement

Genes annotated directly (2):
- Aqp6 (aquaporin 6): located in, TAS
- Ca4 (carbonic anhydrase 4): located in, ISO

Genes annotated directly: located in, IEA (40):
- Slc18a2 (solute carrier family 18 member A2)
- Vamp9 (vesicle-associated membrane protein 9)
- Ptprn (protein tyrosine phosphatase, receptor type, N)
- Ece2 (endothelin-converting enzyme 2)
- Slc30a5 (solute carrier family 30 member 5)
- Itpr2 (inositol 1,4,5-trisphosphate receptor, type 2)
- Pam (peptidylglycine alpha-amidating monooxygenase)
- Scg3 (secretogranin III)
- Ptprn2 (protein tyrosine phosphatase, receptor type N2)
- Sorl1 (sortilin related receptor 1)
- Map6 (microtubule-associated protein 6)
- Syt10 (synaptotagmin 10)
- Itpr1 (inositol 1,4,5-trisphosphate receptor, type 1)
- Itpr3 (inositol 1,4,5-trisphosphate receptor, type 3)
- Slc30a8 (solute carrier family 30 member 8)
- Tmem184a (transmembrane protein 184A)
- Tmed10 (transmembrane p24 trafficking protein 10)
- Slc18a1 (solute carrier family 18 member A1)
- Sytl4 (synaptotagmin-like 4)
- Syt1 (synaptotagmin 1)
- Ica1 (islet cell autoantigen 1)
- Slc18b1 (solute carrier family 18 member B1)
- Scgn (secretagogin, EF-hand calcium binding protein)
- Syt3 (synaptotagmin 3)
- Rab26 (RAB26, member RAS oncogene family)
- Cdc50a (cell division cycle 50 P4-ATPase accessory subunit A)
- Rab11fip5 (RAB11 family interacting protein 5)
- Sntb2 (syntrophin, beta 2)
- Dnajc5 (DnaJ heat shock protein family (Hsp40) member C5)
- Dbh (dopamine beta-hydroxylase)
- Fgfrl1 (fibroblast growth factor receptor-like 1)
- Slc30a2 (solute carrier family 30 member 2)
- Syt7 (synaptotagmin 7)
- Rph3al (rabphilin 3A-like (without C2 domains))
- Vamp7 (vesicle-associated membrane protein 7)
- Spred2 (sprouty-related, EVH1 domain containing 2)
- Dnajc5b (DnaJ heat shock protein family (Hsp40) member C5 beta)
- Slc17a9 (solute carrier family 17 member 9)
- Cpe (carboxypeptidase E)
- Dmbt1 (deleted in malignant brain tumors 1)

Further genes annotated to more specific terms (222):
Calm2, Atr, Dgki, Sv2b, Ap1g2, Aftph, Rab11b, Sec31b, Snca, Srebf2, Srebf1, Ap4b1, Vamp2, Vamp1, Ap1s3, Atp6v1g3, Atm, Stx17, Atp6v1g1, Rab39a, Vma21, Phf24, Lamp1, Atp2b1, Atp6v1e1,
Gabra2, Sec24c, Slc6a7, Otof, Sgta, Tmem230, Apc, Atp6v1g2, Vti1a, Rab3c, Pi4k2a, Rassf9, Atp8a1, Dtnbp1, Atp6v0a1, Tmed7, Atp6v1a, Prrt1, Clta, Gosr2, Rab5a, Unc13b, Atp6v0d1, Slc2a3, Cideb,
Oprk1, Slc5a7, Slc6a9, Sh3gl2, Klhl12, Atp6v0a4, Atp6v0c, Gria2, Slc32a1, Cltc, Anp32e, Sec31a, Sec16a, Sema4c, Sec22b, Synrg, Syt11, Uso1, Rab25, Rab3a, Atp6v1b1, Stx1a, Gria1, Cltb, Syngr1,
Slc35g2, Slc35d3, Rab43, Znrf2, Syt8, Atp6ap1, Gnb2, Slc30a3, Mctp1, Slc22a2, Syt5, Rac1, Rab4b, Mctp2, Ap1s1, Slc6a17, Scamp1, Sec13, Mal2, AC105531.1, Tprg1l, Slc17a8, Syt2, Doc2g, Stx12,
Lrrk2, Sec23a, Ap1g1, Gad2, Doc2b, Rab3b, Stx6, Stx7, Unc13a, Synpr, Rab14, Ptprs, Bcl2l1, Atp6v1b2, Sec24d, Rab5c, Calm3, Syt6, Septin8, Rab19, Atp6v1f, Syt12, Scap, Scamp5, Oprd1,
Drd2, Bin1, Cdk16, Stx16, Rab5b, Bsn, Prkn, Syndig1, Rab11a, Slc35f1, Arpc2, Svop, Doc2a, Slc17a5, Sar1a, Gpr151, Rab10, Btbd8, Dlg2, Ap1b1, Rph3a, Sec23b, Rab27b, Atp6v1d, Sec24b,
Slc17a6, Syt13, Pdcd6, Rab42, Clba1, Dmd, Vti1b, Syn2, Sv2c, Clcn3, Nrgn, Slc17a7, Unc13c, Syt9, Tmem163, Trpm7, Slc4a8, Rab7a, Sec16b, Anxa5, Atp6v1c1, Borcs5, Ap1m2, Amph, Sypl2,
Grin1, Sar1b, Abcc8, Prrt2, Lamp5, Gng7, Sypl1, Pef1, Kif1b, Rab5al1, Atp6ap2, Gnao1, Mff, Syn1, Slc18a3, Rab17, Slc10a4, Ap2b1, Phaf1, Snapin, Rab4a, Syp, Slc9b2, Calm1, Wfs1,
Rab2b, Atp6v0e2, Sec24a, Slc6a2, Atp6ap1l, Syn3, Sec23ip, Dnm1l, Vamp3, Znrf1, Dlg1, Rab2a, Atp6v1h, Ppt1, Snap29, Rab35, Cplx3, Ap1s2, Sv2a, Tafa4, Syngr2, Ap1m1
